# Polycythemia Vera

Organism: Homo sapiens
Source: DisGeNET, curated associations
Class: Neoplastic Process

Associated genes (8):
- JAK2 (Janus kinase 2): score 1.00; CTD, ORPHANET, UNIPROT; 12 papers
- JAK1 (Janus kinase 1): score 0.49; CGI; 0 papers
- MPL (MPL proto-oncogene, thrombopoietin receptor): score 0.40; ORPHANET; 0 papers
- TET2 (tet methylcytosine dioxygenase 2): score 0.40; ORPHANET; 1 papers
- IFNA2 (interferon alpha 2): score 0.39; CTD; 1 papers
- SH2B3 (SH2B adaptor protein 3): score 0.32; CGI; 0 papers
- HBA1 (hemoglobin subunit alpha 1): score 0.30; CTD; 1 papers
- HBB (hemoglobin subunit beta): score 0.30; CTD; 1 papers

UMLS: C0032463
